# hydrolase activity

Organism: Gallus gallus
Source: Gene Ontology annotations
Aspect: molecular function
Further genes annotated only to more specific terms: 1503
Evidence codes: IBA biological aspect of ancestor; IEA electronic annotation; TAS traceable author statement

Catalysis of the hydrolysis of various bonds, e.g. C-O, C-N, C-C, phosphoric anhydride bonds, etc.

Genes annotated directly (1):
- ENGASE (endo-beta-N-acetylglucosaminidase): enables, TAS PMID:16721662

Genes annotated directly: enables, IEA (487):
A0A3Q2U0F1, A0A3Q2UC66, A0A3Q2UIC2, A0A3Q2UPW6, A0A3Q3A7P9, A0A8V0X0A7, A0A8V0X2U4, A0A8V0X5B8, A0A8V0X712, A0A8V0X8S6, A0A8V0X900, A0A8V0X9I4, A0A8V0XBZ3, A0A8V0XDV3, A0A8V0XFW7, A0A8V0XG24, A0A8V0XIR6, A0A8V0XM72, A0A8V0XQY2, A0A8V0XRP6, A0A8V0XSC3, A0A8V0XSX5, A0A8V0XT67, A0A8V0XTZ4, A0A8V0XUB8,
A0A8V0XUQ8, A0A8V0XVL7, A0A8V0XW86, A0A8V0XX21, A0A8V0XZV9, A0A8V0Y419, A0A8V0Y547, A0A8V0Y5Q5, A0A8V0Y6P3, A0A8V0Y8C3, A0A8V0Y8W2, A0A8V0Y9X3, A0A8V0YA94, A0A8V0YAC2, A0A8V0YBF1, A0A8V0YBS6, A0A8V0YBT5, A0A8V0YBU9, A0A8V0YBX1, A0A8V0YC97, A0A8V0YDQ5, A0A8V0YE32, A0A8V0YEQ8, A0A8V0YER3, A0A8V0YET1,
A0A8V0YEU7, A0A8V0YEY6, A0A8V0YG67, A0A8V0YGL4, A0A8V0YHB8, A0A8V0YHQ2, A0A8V0YIQ4, A0A8V0YIS7, A0A8V0YIX1, A0A8V0YJC3, A0A8V0YK31, A0A8V0YK73, A0A8V0YL38, A0A8V0YLS2, A0A8V0YLT9, A0A8V0YLW0, A0A8V0YLZ0, A0A8V0YN99, A0A8V0YNI9, A0A8V0YNX5, A0A8V0YQY6, A0A8V0Z537, A0A8V0ZA37, A0A8V0ZH30, A0A8V0ZP17,
A0A8V0ZTX9, A0A8V0ZUX4, A0A8V0ZV91, A0A8V0ZXT9, A0A8V1AAV0, A0A8V1ABY7, A0A8V1AI46, AADAC, ACMSD, ACP5, ACR, ACRL, ACY1, ACYP2, ADAT2, ADPRM, AGA, AICDA, AMDHD1, AMDHD2, ASRGL1, ATRX, BLM, BTAF1, BTD,
C1R, C1S, C2, CAPN1, CAPN10, CAPN13, CAPN14, CAPN15, CAPN2, CAPN3, CAPN6, CAPN7, CAPN8, CAPN9, CDA, CDADC1, CDC14A, CDC14B, CDKN3, CELA1, CELA2A, CELA3B, CFD, CFI, CHD1,
CHD1L, CHD1W, CHD2, CHD4, CHD5, CHD6, CHD9, CMBL, CNDP1, CNDP2, CORIN, CPPED1, CRMP1, CTRC, CTRL, CTSD, CTSG, DAGLA, DBR1, DCP2, DCPS, DCTD, DDX1, DDX10, DDX11,
DDX17, DDX18, DDX19, DDX20, DDX21, DDX24, DDX25, DDX27, DDX28, DDX31, DDX3X, DDX4, DDX41, DDX42, DDX43, DDX46, DDX47, DDX49, DDX5, DDX51, DDX52, DDX54, DDX55, DDX59, DDX6,
DDX60, DFFB, DHX15, DHX29, DHX30, DHX32, DHX33, DHX34, DHX35, DHX36, DHX37, DHX38, DHX40, DHX57, DHX58, DHX8, DICER1, DNAJC6, DPYS, DPYSL2, DPYSL3, DPYSL4, DUSP1, DUSP10, DUSP11RC1I,
DUSP12, DUSP13, DUSP14, DUSP15, DUSP16, DUSP21, DUSP22, DUSP23, DUSP26, DUSP28, DUSP29, DUSP3, DUSP4, DUSP5, DUSP6, DUSP7, DUSP8, EIF4A2, ENDOD1, ENDOG, ENPP1, ENPP2, ENPP3, ENTPD1, ENTPD2,
ENTPD2L, ENTPD3, ENTPD4, ENTPD5, ENTPD6, ENTPD7, ENTPD8, ENTPD8L1, ENTPD8L2, EP400, EPM2A, ERCC3, ERCC6, ERCC6L, ERCC6L2, EXOG, F12, F2, F7, F9, FANCM, FBXO18, FRMPD2, GAK, GDA,
GGH, GNPDA1, GNPDA2, GUSB, GZMA, GZMK, GZMM, HABP2, HELLS, HELQ, HEXB, HFM1, IDI1, IFIH1, INO80, JOSD1, K123, KLK7, KLKB1, LIPE, LOC100857573, LOC100858919, LOC101748706, LOC101750376, LOC101751271,
LOC107049069, LOC107050721, LOC107051160, LOC107052718, LOC107053190, LOC107054567, LOC107055329, LOC107056139, LOC112530482, LOC121106428, LOC121106429, LOC121106470, LOC121107320, LOC121107389, LOC121108097, LOC121108149, LOC121109412, LOC124417894, LOC418421, LOC419429, LOC423226, LOC423229, LOC423693, LOC423731, LOC424748,
LOC428499, LOC428870, LOC430766, LOC768817, LOC770705, LOC771552, LOC771560, LYPLA1, LYPLA2, LYPLAL1, MAN2A1, MASP1, MASP2, MPPE1, MPPED1, MPPED2, MRE11, NADSYN1, NANP, NCEH1, NDST1, NDST2, NDST3, NDST4, NEIL1,
NEIL2, NEIL3, NIT2, NOTUM, NT5E, NTL, NUDT1, NUDT12, NUDT13, NUDT14, NUDT15, NUDT2, NUDT21, NUDT3, NUDT4, NUDT5, NUDT7, NUDT8, NUDT9, OMP, OVCH2, PIBPPDD4L, PLA2G4B, PLA2G4EL2, PLA2G4EL6,
PLA2G4F, PLA2G6, PLAT, PLCB1, PLCB2, PLCB4, PLCD1, PLCD3, PLCD4, PLCE1, PLCG1, PLCG1L, PLCG2, PLCH1, PLCH2, PLCL1, PLCL2, PLCXD2, PLCXD3, PLG, PM20D1, PM20D2, PNPLA1, PNPLA1L, PNPLA2,
PNPLA3, PNPLA4, PNPLA6, PNPLA7, PNPLA8, POLQ, PPEF1, PPEF2, PPP1CA, PPP1CB, PPP1CC, PPP2CA, PPP2CB, PPP3CA, PPP3CB, PPP6C, PROC, PRSS12, PRSS3, PRSS55, PTEN, PTP4A1, PTP4A2, PTP4A3, PTPDC1,
PTPMT1, PTPN1, PTPN12, PTPN13, PTPN14, PTPN2, PTPN21, PTPN22, PTPN23, PTPN3, PTPN4, PTPN5, PTPN6, PTPN7, PTPN9, PTPRA, PTPRB, PTPRC, PTPRD, PTPRE, PTPRF, PTPRG, PTPRJ, PTPRK, PTPRM,
PTPRN, PTPRO, PTPRQ, PTPRR, PTPRS, PTPRT, PTPRU, PTPRVP, PTPRZ1, RAD54B, RAD54L, RAD54L2, RECQL, RECQL5, RNASEH1, RNGTT, RPS6KB1, RTEL1, SKIV2L, SKIV2L2, SMARCA1, SMARCA2, SMARCA4, SMARCA5, SMARCAD1,
SMARCAL1, SMPD1, SMPDL3A, SMPDL3B, SNRNP200, SSH1, SSH2, SSH3, ST14, STAMBP, TASP1, TDRD9, TMEM62, TMPPE, TMPRSS11D, TMPRSS11F, TMPRSS12, TMPRSS13, TMPRSS15, TMPRSS2, TMPRSS3, TMPRSS6, TMPRSS7, TMPRSS9, TNS2,
TNS3, TPTE, TRPM2, TTF2, TWNK, UPB1, UPF1, VCP, VNN2, WRN, YTHDC2, ZRANB3

Genes annotated directly: enables, IBA (8):
HINTLA10, HINT1, SERHL, AFMID, A0A8V1ANK8, HINT2, LOC107049411, EPHX3

Genes annotated directly: enables, IEA; IBA (5):
AADACL4A AADACL3C AADACL3B LOC121106479 AADACL4B

Identifier: GO:0016787
Parent terms: is a catalytic activity
Child terms with annotated genes: peptidase activity (498); hydrolase activity, acting on ester bonds (679); hydrolase activity, acting on glycosyl bonds (100); hydrolase activity, acting on ether bonds (8); hydrolase activity, acting on carbon-nitrogen (but not peptide) bonds (101); hydrolase activity, acting on acid anhydrides (599); hydrolase activity, acting on carbon-carbon bonds (3); hydrolase activity, acting on phosphorus-nitrogen bonds (3); hydrolase activity, acting on sulfur-nitrogen bonds (1); serine hydrolase activity (134); protein-phosphatidylethanolamide deconjugating activity (3); hydrolase activity, acting on carbon-sulfur bonds (1); cytosine C-5 DNA demethylase activity (1); palmitoyl hydrolase activity (14)
